Organism: Rattus norvegicus
Source: Gene Ontology annotations
Aspect: molecular function
Evidence codes: IDA direct assay; IPI physical interaction; ISO sequence orthology

Genes annotated directly (3):
- Ada (adenosine deaminase): enables, IDA PMID:3746429; IDA PMID:4462574; IDA PMID:6815190
- Adora1 (adenosine A1 receptor): enables, IPI with adenosine PMID:11906959
- Oard1 (O-acyl-ADP-ribose deacylase 1): enables, ISO

GO term: purine nucleoside binding
Binding to a purine nucleoside, a compound consisting of a purine base linked either to ribose or deoxyribose.
Identifier: GO:0001883
Parent terms: is a nucleoside binding
